Organism: Homo sapiens
Source: Harmonizome dataset DisGeNET Gene-Disease Associations
Set type: disease
Association: gene-disease associations curated from genetic association studies
Measurement: genetic association by data aggregation from genome-wide association and other genetic association studies

Genes (22):
- CASK (calcium/calmodulin dependent serine protein kinase)
- G6PD (glucose-6-phosphate dehydrogenase)
- GSTM1 (glutathione S-transferase mu 1)
- HBB (hemoglobin subunit beta)
- HMOX1 (heme oxygenase 1)
- IDH1 (isocitrate dehydrogenase (NADP(+)) 1)
- IDH2 (isocitrate dehydrogenase (NADP(+)) 2)
- PKLR (pyruvate kinase L/R)
- RHAG (Rh associated glycoprotein)
- SLC35A2 (solute carrier family 35 member A2)
- SLCO1B1 (solute carrier organic anion transporter family member 1B1)
- SLCO1B3 (solute carrier organic anion transporter family member 1B3)
- UGGT1 (UDP-glucose glycoprotein glucosyltransferase 1)
- UGT1A1 (UDP glucuronosyltransferase family 1 member A1)
- UGT1A10 (UDP glucuronosyltransferase family 1 member A10)
- UGT1A3 (UDP glucuronosyltransferase family 1 member A3)
- UGT1A4 (UDP glucuronosyltransferase family 1 member A4)
- UGT1A5 (UDP glucuronosyltransferase family 1 member A5)
- UGT1A6 (UDP glucuronosyltransferase family 1 member A6)
- UGT1A7 (UDP glucuronosyltransferase family 1 member A7)
- UGT1A8 (UDP glucuronosyltransferase family 1 member A8)
- UGT1A9 (UDP glucuronosyltransferase family 1 member A9)

Gene list: Unconjugated Hyperbilirubinemia
An increased amount of unconjugated (indirect) bilurubin in the blood. (Human Phenotype Ontology, HP_0008282)
Link: https://www.disgenet.org/browser/0/1/0/C0268306
